microRNA set: Eif4a2
Species: Mus musculus
Database: miEAA, miRTarBase mature

microRNAs (1):
mmu-miR-425-5p
